Organism: Homo sapiens
Source: MSigDB 2026.2.Hs, Human Phenotype Ontology

Members (17):
TBX5, FIG4, BMPR1B, VAC14, CHD7, FLVCR1, PITX1, GLI3, LMNA, DYNC2H1, GDF5, KCNN3, LMBR1, LONP1, ATP7A, EOGT, HOXD13

Gene set: HP_APLASIA_INVOLVING_BONES_OF_THE_LOWER_LIMBS
Aplasia involving bones of the lower limbs
Exact source: HP:0009817
